# kynurenine 3-monooxygenase activity

Organism: Homo sapiens
Source: Gene Ontology annotations
Aspect: molecular function
Evidence codes: IBA biological aspect of ancestor; IDA direct assay; IEA electronic annotation; TAS traceable author statement

Catalysis of the reaction: L-kynurenine + H+ + NADPH + O2 = 3-hydroxy-L-kynurenine + H2O + NADP+.

Genes annotated directly (1):
- KMO (kynurenine 3-monooxygenase): enables, IDA PMID:10672018; IDA PMID:23575632; IDA PMID:26752518; IDA PMID:29208702; 5 more

Identifier: GO:0004502
Synonyms: kynurenine 3-hydroxylase activity
Parent terms: is a oxidoreductase activity, acting on paired donors, with incorporation or reduction of molecular oxygen, NAD(P)H as one donor, and incorporation of one atom of oxygen
